Signature: Brain_Hoelzinger05_53genes
Species: Homo sapiens
Database: GeneSigDB
Description: Table 1. Genes Downregulated in Invasive GBM. I/C = average cDNA microarray ratios of invasive cells over tumor core cells.
Tissue: Brain
Study organism: Human
Platform: Custom cDNA Array
Source paper: PMID 15720813, Table11

Genes (46):
ABCC3 ABL1 ACAD11 AKAP12 AP1G1 ARHGAP1 CASP4 CAV1 CD163 CD68 CEBPB CKS2 CLIC1 CMC4 DDX19A DENND2B DEPP1 DNAJB1 DYRK3 EGR1 EYA2 HNRNPF IGFBP2 IGFBP5 IQGAP1
JUNB MCM2 MNDA MS4A1 PIM1 POSTN PSIP1 PTGER4 RGS16 SERPINB2 SERPINH1 SRPX ST14 TK2 TNC TP53I3 TPD52 UBD VCAM1 VEGFA ZMYM6
